Organism: Saccharomyces cerevisiae
Source: YeastEnrichr library WikiPathways 2018
Set type: genes taking part in a curated pathway

Genes (9):
BNA2, BNA1, QNS1, BNA5, BNA6, NMA1, BNA3, BNA4, NMA2

Gene list: De Novo NAD Biosynthesis WP541
